Organism: Homo sapiens
Source: DIANA-TarBase v9

Targets supported by PAR-CLIP (180):
ACTB, ADSS1, AGPAT4, AJAP1, ALMS1, AP1G1, ARID3B, ARL6IP4, ASPG, ATF7IP, BARHL2, BHLHA9, C18orf32, CCAR2, CCN2, CDK16, CDKL5, CDKN1A, CNOT1, CNOT7, COX8A, CPEB2, CPEB4, CR1L, CRAMP1,
CREB1, CREBBP, CSNK1E, CSNK2A2, CWC22, CXADR, DAXX, DBNL, DCUN1D5, DNAJC13, DNAJC25, DPP3, DTNBP1, EDNRB, EIF1B, EIF2A, EIF4G2, EPC1, ERBB2, EYA2, FAM124A, FARSA, FBXL18, FLII, FOXJ3,
FOXO1, FSTL1, GANAB, GATAD2A, GCC2, GLIPR2, GPATCH8, GSK3B, HAPSTR1, HIPK3, HNRNPUL1, HS3ST3B1, HSP90AB1, HSPA9, IGF2BP2, INIP, IPO5, IPO9, KANSL1L, KDM5A, KDM5B, KDM6A, KIAA0232, KIAA1671, KIF5B,
KIFBP, KLC2, KLHL23, KMT5B, LGR4, LOXL2, MACROD1, MAP1B, METTL2B, MFF, MLEC, MLXIP, MMP16, MORF4L1, MRPL32, MT-CO2, MT-CO3, MT-CYB, MT-ND1, MT-ND4, MTMR3, MYNN, MYO10, NCOA1, NEDD4L,
NFATC4, NFE2L2, NHSL3, NOTCH2, NPB, NSD1, NSD3, NUAK2, OPA3, OPRM1, OXER1, PCDHA11, PEX2, PHACTR4, PHIP, PHLPP1, PIK3C3, PIM2, POLR3A, PPP2CA, PRPF8, PSMB2, QSER1, RAB5B, RAF1,
RASSF2, RBM27, RBM28, RBM4, RC3H1, RLIM, RNF229, RTL8B, SALL4, SAMD8, SATB1, SEC24B, SEL1L, SEMA6A, SERP1, SESN3, SH3TC1, SIX4, SLC35A5, SLC3A2, SPECC1L, SPINT2, SRRM2, STARD9, STXBP3,
SYNE1, TASOR2, TCF20, TEX22, TGFBR2, TLN2, TM2D2, TMEM59, TRIM71, TRIP12, TRPS1, TSPYL1, TTYH3, TUB, UBAP2L, UBXN4, VMA21, WDCP, WDR12, WDR90, WT1, ZBTB37, ZCCHC3, ZMYM2, ZNF217,
ZNF510, ZNF579, ZNF652, ZNF704, ZNF827

microRNA: hsa-miR-920
